Organism: Homo sapiens
Source: Gene Ontology annotations
Aspect: biological process
Evidence codes: IBA biological aspect of ancestor; IC inferred by curator; IDA direct assay; IEA electronic annotation; IMP mutant phenotype; ISS sequence or structural similarity; NAS non-traceable author statement; TAS traceable author statement

Genes annotated directly (17):
- PLA2G1B (phospholipase A2 group IB): involved in, IDA PMID:1918029
- NDUFAB1 (NADH:ubiquinone oxidoreductase subunit AB1): involved in, NAS PMID:10234612; IEA
- LPL (lipoprotein lipase): involved in, IDA PMID:182536; IC PMID:3973011; ISS; IBA
- ACLY (ATP citrate lyase): involved in, IDA PMID:10653665; IDA PMID:19286649; IBA
- FASN: involved in, IEA; IBA
- MCAT (malonyl-CoA-acyl carrier protein transacylase): involved in, IDA PMID:12882974; IBA; IEA
- ACACB (acetyl-CoA carboxylase beta): involved in, IEA; IBA
- ACACA (acetyl-CoA carboxylase alpha): involved in, IC; IEA; ISS; IBA
- MLYCD (malonyl-CoA decarboxylase): involved in, IDA PMID:15003260; IEA; IBA
- XBP1 (X-box binding protein 1): involved in, TAS (occurs in liver) PMID:22013210
- ELOVL4: involved in, NAS PMID:11138005; IEA
- ACSF3 (acyl-CoA synthetase family member 3): involved in, IDA PMID:21846720; IBA; IEA
- HSD17B8 (hydroxysteroid 17-beta dehydrogenase 8): involved in, IDA PMID:25203508; IMP PMID:25203508; IBA; IEA
- ABCD3 (ATP binding cassette subfamily D member 3): involved in, IMP PMID:25168382
- CBR4 (carbonyl reductase 4): involved in, IDA PMID:25203508; IMP PMID:25203508; IBA; IEA
- OXSM (3-oxoacyl-ACP synthase, mitochondrial): involved in, IEA; IBA
- LIPC (lipase C, hepatic type): involved in, IDA PMID:182536; IBA

Genes annotated directly: involved in, IEA (24):
- ABCD1 (ATP binding cassette subfamily D member 1)
- ABCD2 (ATP binding cassette subfamily D member 2)
- ACOT4 (acyl-CoA thioesterase 4)
- ACOT8 (acyl-CoA thioesterase 8)
- ACSL4 (acyl-CoA synthetase long chain family member 4)
- EHHADH (enoyl-CoA hydratase and 3-hydroxyacyl CoA dehydrogenase)
- ELOVL1
- ELOVL2
- ELOVL5
- ELOVL6
- ELOVL7
- FADS2
- HACD1 (3-hydroxyacyl-CoA dehydratase 1)
- HACD2 (3-hydroxyacyl-CoA dehydratase 2)
- HACD3 (3-hydroxyacyl-CoA dehydratase 3)
- HACD4 (3-hydroxyacyl-CoA dehydratase 4)
- HSD17B12 (hydroxysteroid 17-beta dehydrogenase 12)
- HSD17B4 (hydroxysteroid 17-beta dehydrogenase 4)
- PECR (peroxisomal trans-2-enoyl-CoA reductase)
- SCD (stearoyl-CoA desaturase)
- SCD5 (stearoyl-CoA desaturase 5)
- SCP2 (sterol carrier protein 2)
- TECR (trans-2,3-enoyl-CoA reductase)
- TMEM135 (transmembrane protein 135)

Genes annotated directly: involved in, IBA (13):
- ACSM1 (acyl-CoA synthetase medium chain family member 1)
- ACSM2A (acyl-CoA synthetase medium chain family member 2A)
- ACSM2B (acyl-CoA synthetase medium chain family member 2B)
- ACSM3 (acyl-CoA synthetase medium chain family member 3)
- ACSM4 (acyl-CoA synthetase medium chain family member 4)
- ACSM5 (acyl-CoA synthetase medium chain family member 5)
- ACSM6 (acyl-CoA synthetase medium chain family member 6)
- HTD2 (hydroxyacyl-thioester dehydratase type 2)
- LIPG (lipase G, endothelial type)
- PNLIP (pancreatic lipase)
- PNLIPRP1 (pancreatic lipase related protein 1)
- PNLIPRP2 (pancreatic lipase related protein 2 (gene/pseudogene))
- PNLIPRP3 (pancreatic lipase related protein 3)

Complexes and other annotated entities (1):
- Mitochondrial 3-oxoacyl-[acyl-carrier-protein] reductase: involved in, IDA PMID:25203508

Further genes annotated to more specific terms (58):
ABHD1, ABHD2, ABHD3, ACOT7, ACSBG1, ACSBG2, ACSS1, ACSS2, AKR1C3, ALOX12, ALOX12B, ALOX15, ALOX15B, ALOX5, ALOXE3, ASAH2, CBR1, CD74, CTHRC1, CYP1A1, CYP1A2, CYP2C8, CYP2C9, CYP2D6, CYP2E1,
CYP3A4, DAGLB, DECR2, DEGS1, ELOVL3, FADS1, FADS2B, FADS3, GPX4, GSTM1, GSTM2, GSTM4, GSTP1, HPGDS, LIAS, LIPT2, LTC4S, MIF, OLAH, PLA2G10, PLA2G4A, PNPLA8, PRXL2B, PTGDS, PTGES,
PTGES2, PTGES3, PTGIS, PTGS1, PTGS2, SIGMAR1, TBXAS1, TECRL

GO term: fatty acid biosynthetic process
The chemical reactions and pathways resulting in the formation of a fatty acid, any of the aliphatic monocarboxylic acids that can be liberated by hydrolysis from naturally occurring fats and oils. Fatty acids are predominantly straight-chain acids of 4 to 24 carbon atoms, which may be saturated or unsaturated; branched fatty acids and hydroxy fatty acids also occur, and very long chain acids of over 30 carbons are found in waxes.
Identifier: GO:0006633
Synonyms: fatty acid anabolism; fatty acid biosynthesis; fatty acid formation; fatty acid synthesis
Parent terms: is a fatty acid metabolic process; is a lipid biosynthetic process; is a monocarboxylic acid biosynthetic process
Child terms with annotated genes: unsaturated fatty acid biosynthetic process (38); lipoate biosynthetic process (2); fatty acid elongation (14); long-chain fatty acid biosynthetic process (26); very long-chain fatty acid biosynthetic process (13); short-chain fatty acid biosynthetic process (3); medium-chain fatty acid biosynthetic process (6); monounsaturated fatty acid biosynthetic process (1)
